Organism: Homo sapiens
Source: Alliance of Genome Resources disease annotations
Evidence codes: IAGP association of genotype and phenotype; IEA electronic annotation

Associated genes (11):
- CPAP (centrosome assembly and centriole elongation protein): implicated via orthology, IEA based on Cpap (Mmu)
- WDR4 (WDR4 tRNA N7-guanosine methyltransferase non-catalytic subunit): implicated via orthology, IEA based on TRM82 (Sce)
- CDK5RAP2 (CDK5 regulatory subunit associated protein 2): implicated, IAGP PMID:26436113
- NIN (ninein): implicated via orthology, IEA based on Nin (Dme)
- ATR (ATR checkpoint kinase): implicated via orthology, IEA based on Atr (Mmu), MEC1 (Sce)
- DNA2 (DNA replication helicase/nuclease 2): implicated via orthology, IEA based on DNA2 (Sce)
- CEP295 (centrosomal protein 295): implicated, IAGP
- CENPT (centromere protein T): implicated via orthology, IEA based on cenpt (Dre)
- ATRIP (ATR interacting protein): implicated via orthology, IEA based on Atrip (Mmu)
- NINL (ninein like): implicated via orthology, IEA based on Nin (Dme)
- CEP63 (centrosomal protein 63): implicated via orthology, IEA based on Cep63 (Mmu)

Further genes annotated to more specific terms (4):
- RBBP8 (RB binding protein 8, endonuclease)
- CEP152 (centrosomal protein 152)
- NSMCE2 (NSE2 SUMO ligase component of SMC5/6 complex)
- TRAIP (TRAF interacting protein)

Disease: Seckel syndrome
A syndrome characterized by intrauterine growth retardation and postnatal dwarfism with microcephaly and intellectual disability.
Identifier: DOID:0050569
Synonyms: bird-headed dwarfism; Harper's syndrome; microcephalic primordial dwarfism; SCKL; Virchow-Seckel dwarfism
Parent terms: is a autosomal recessive disease; is a syndrome; is a Multiple Abnormalities
Child terms with annotated genes: Seckel syndrome 9 (1); Seckel syndrome 6 (1); Seckel syndrome 1 (1); Seckel syndrome 10 (1); Seckel syndrome 8 (1); Seckel syndrome 4 (1); Seckel syndrome 7 (1); Seckel syndrome 5 (1); Seckel syndrome 2 (1)
